# TRPS1 (transcriptional repressor GATA binding 1)

Organism: Homo sapiens
Source: ChEA3 tissue library, all tissues
Content: genes co-expressed with the factor in samples of this tissue

Co-expressed genes (300):
PRLR, CYP4Z2P, LURAP1L, MGP, PGR, GRHL2, ELF5, ABCC11, SERPINA6, SLC9A2, CYP4Z1, NECTIN4, EFHD1, XBP1, MED13L, SPINT1, BNIPL, SYCP2, CREB3L4, KCTD3, IQANK1, CDH1, ARFGEF2, TMPRSS13, KRT19,
MPP7, HOXC10, NF1, ERBB3, TTC39A, ARHGAP35, TFAP2C, VAV3, TMEM132A, SEMA3C, MYO5C, FOXA1, PXMP4, IRX5, RAB25, KCNK2, PCDHB8, ESRP2, PGCKA1, WWC3, ZBTB42, ZNF652, CANT1, GATA3, SLITRK6,
EPN3, XYLT2, HOXC13, HOXC11, VN2R1P, ALDH3B2, ABCA12, ST14, CYP2T1P, WWP1, CNOT12, CYP4F23P, ESRP1, EHF, BLTP2, HID1, ESR1, EMP2, NCAM2, MUC1, RAB3D, JUP, GSTM3, MBTPS1, PTGER3,
FKBP4, ZNF552, ZNF217, ANXA9, CPAMD8, CLDN4, CLDN1, TMEM139, SPTLC2, PAK2, GPR107, PREX1, XG, TSPAN13, TGFB3, STARD10, ERLIN2, PATJ, NBPF10, NOTCH2NLA, ERBB2, DEGS2, CCDC6, TBC1D9, IGSF3,
CDK12, MLPH, RGL2, CYB561, GSE1, AZGP1, TP53I3, SACK1H, CHD6, TASOR2, WASHC5, CA12, STC2, DSP, PLEKHF2, VTCN1, REEP5, TRPV6, PROM2, CASC3, THSD4, CUEDC1, SEC16A, AMZ1, KDM2A,
CLTC, SLC39A6, NHERF1, ARRDC1, MED13, ELL3, MTCL2, LRBA, KIAA1217, AGR3, DAG1, ADAM15, LRRC1, LRATD2, RERG, SOD3, ARFGEF1, SFT2D2, HUWE1, GALNT6, RALGAPB, SPDEF, DLG5, IL20, FDCSP,
GRB7, RAB11FIP1, SACK1B, PLCG2, RABGAP1, TRIL, PGAP3, MIEN1, PARD6B, DDR1, HOXC12, ATL3, TDRD5, SCUBE2, ACOT4, SMIM14, CTNND1, SHANK2, GREB1, PER2, NPEPPS, EPPK1, RHPN1, VPS13D, TENM3,
SSH3, MED1, B4GALT1, NBPF19, TNRC18P1, SUMF1, ADCY6, ATOSA, CPT1A, TFAP2A, CELSR1, GOLGB1, MAL2, DHTKD1, FNDC1, DSTN, RABEP1, SMG1, NBPF14, AKT1, ANO1, NUFIP2, IQCE, EPHB3, SLC39A11,
UBR5, WDFY3, SIPA1L3, PPP1R14C, ARHGEF12, AHNAK, ERMP1, SERTAD4, RASEF, NHSL3, CTTN, EDN1, SOX13, KMT2C, PDCD4, MAP6D1, MYORG, TMEM184A, HSPA8P3, ZBED6, KIAA1671, ITGB6, PIK3R3, NUMA1, KMT2D,
CLMN, TFF1, RNF144B, VPS13B, TFRC, GHR, IL17RC, PIP, RP11-40A7.2, IRF6, FAM91A1, PLEKHA5, WWC1, RAPGEFL1, PTCH2, RREB1, CERS2, GRHL1, CLDN3, MYOF, GPATCH2, NPY1R, PURB, LAMB2, EEIG2,
KIF16B, FRS2, DLX3, RC3H1, NOTCH2, COX6C, USP53, MYO5B, CSKMT, NCOA3, KRT8, CRABP2, SLC2A10, DSC2, WDR26, MBOAT1, ARHGEF38, C11orf52, PTPN14, SLC11A2, SLC35E1, FBXO32, AFF4, ENTPD2, DIO2,
HSPB1, BIRC6, ZG16B, TACSTD2, MAP3K1, GOLGA4, ACOX1, CACNG4, LARP4B, SMCR8, AGO2, SCGB2A2, DLG1, SPG11, ANKRD30A, ABCC5, PTPRF, ATR, SMARCD2, GFRA1, ZMYND11, DVL3, LGI2, PLXNB2, TTC6
